Pathway: Triosephosphate Isomerase Deficiency
Species: Mus musculus
Database: PathWhiz, Enrichment Map gene sets
Identifier: PW121883
Note: members projected from human orthologs

Genes (18):
- Aldob (aldolase B, fructose-bisphosphate)
- Bpgm (2,3-bisphosphoglycerate mutase)
- Cad (carbamoyl-phosphate synthetase 2, aspartate transcarbamylase, and dihydroorotase)
- Eno1b (enolase 1B, retrotransposed)
- Fbp2 (fructose bisphosphatase 2)
- G6pc3 (glucose 6 phosphatase, catalytic, 3)
- Galm (galactose mutarotase)
- Gapdhs (glyceraldehyde-3-phosphate dehydrogenase, spermatogenic)
- Gpi1 (glucose-6-phosphate isomerase 1)
- Hk1 (hexokinase 1)
- Mdh2 (malate dehydrogenase 2, NAD (mitochondrial))
- Mpc1 (mitochondrial pyruvate carrier 1)
- Pank4 (pantothenate kinase 4)
- Pck2 (phosphoenolpyruvate carboxykinase 2 (mitochondrial))
- Pgam1 (phosphoglycerate mutase 1)
- Slc25a18 (solute carrier family 25 (mitochondrial carrier), member 18)
- Slc2a13 (solute carrier family 2 (facilitated glucose transporter), member 13)
- Tpi1 (triosephosphate isomerase 1)
